# Srebf2 (sterol regulatory element binding factor 2)

Organism: Mus musculus
Source: TransmiR v3, literature

Activated microRNAs (3):
- mmu-mir-182: PMID 23823476
- mmu-mir-96: PMID 23823476
- mmu-mir-183: PMID 23823476
